# chronic obstructive pulmonary disease

Organism: Mus musculus
Source: Rat Genome Database disease ontology annotations
Evidence codes: IDA direct assay; IEP expression pattern; IMP mutant phenotype; ISO sequence orthology

An obstructive lung disease that is a chronic and progressive disorder of small airways in the lungs and that is characterized by irreversible airflow obstruction, typically identified by reductions in quantitative spirometric indices, induced forced expiratory volume at 1 second (FEV1) and the ratio of FEV1 to forced vital capacity (less than 0.7 is diagnostic of COPD). Lung volume is increased and pulmonary hypertension may occur. The pathologic changes result in the disruption of the airflow in the bronchial airways. Signs and symptoms include shortness of breath, wheezing, productive cough and chest tightness. COPD is a consequence (an end result) of chronic bronchitis, emphysema or both.

Genes annotated directly (227):
- Abcc1: severity, ISO PMID:12930913; ISO PMID:20487524
- Ace: ISO PMID:20096799 | disease progression, ISO PMID:19493329 | susceptibility, ISO PMID:20156752
- Adam33: ISO PMID:19284602 | susceptibility, ISO PMID:20003279
- Adam9: ISO PMID:36522710
- Adcy2: ISO PMID:22461431
- Adipoq: ISO PMID:21179920 | disease progression, ISO PMID:22207678
- Adora2a: IDA PMID:16339780
- Adrb1: ISO from ClinVar; ISO PMID:11527135
- Adrb2: ISO PMID:11527135; ISO PMID:18789663; ISO PMID:20211002; 1 more | disease progression, ISO PMID:19080468 | severity, ISO PMID:18667995; ISO PMID:19747908
- Ager: ISO from ClinVar; ISO PMID:20133931
- Ang: ISO PMID:21916917
- Bambi: ISO PMID:27549738
- Bcl2l1: ISO PMID:22686245
- Bdkrb2: ISO PMID:16600946
- Bnip3: treatment, ISO PMID:25888379
- C3: ISO PMID:17975205
- C5ar1: ISO PMID:19926870
- Casp12 (caspase 12): treatment, ISO PMID:24694971
- Casp3: treatment, ISO PMID:28496315
- Casp8: treatment, ISO PMID:28496315
- Cat: ISO PMID:20080081
- Ccl1: severity, ISO PMID:16864713
- Ccl11: severity, ISO PMID:19925666
- Ccl17: ISO PMID:18684970
- Ccl2: ISO PMID:20497022
- Ccl22: ISO PMID:18684970
- Ccl4: ISO PMID:11475557; ISO PMID:17868461
- Ccl5: ISO PMID:19703829
- Ccl7: ISO PMID:21327296
- Ccl8: ISO PMID:20970515
- Ccn2: ISO PMID:19659652
- Ccr3: ISO PMID:19017998
- Ccr5: ISO PMID:19229703
- Cd28: ISO PMID:18057064; ISO PMID:19220836
- Cd40: severity, ISO PMID:20699612
- Cd80: ISO PMID:19729666
- Cd86: severity, ISO PMID:19729666 | susceptibility, ISO PMID:20732370
- Cd8a: ISO from CTD PMID:17950725
- Cdkn1a: ISO from CTD PMID:35303175
- Cdkn2a: ISO from CTD PMID:35303175
- Cftr (CF transmembrane conductance regulator): disease progression, ISO PMID:18652532
- Chi3l1: ISO PMID:20656949; ISO PMID:31413557
- Chit1: ISO PMID:19491341; ISO PMID:20042671; ISO PMID:26372680; 2 more
- Chrm3: ISO PMID:19281093
- Chrna3: ISO PMID:28474623 | disease progression, ISO PMID:26751916 | susceptibility, ISO PMID:22441734; ISO PMID:23056235; ISO PMID:23207642; 2 more
- Chrna5: ISO PMID:28474623 | susceptibility, ISO PMID:29993116; ISO PMID:33419953
- Chrna7: disease progression, ISO PMID:25407004
- Clca1: ISO PMID:14985398 | severity, ISO PMID:17637221
- Cma1 (chymase 1, mast cell): ISO PMID:18783610
- Col1a1: ISO PMID:15469929
- Crhr1: treatment, ISO PMID:19210659
- Crp: ISO PMID:21506665; ISO from CTD PMID:29329563 | severity, ISO PMID:21468168
- Csf2: ISO PMID:19213775
- Cst3: ISO PMID:27994288
- Ctla4: ISO PMID:21129004 | susceptibility, ISO PMID:20732370
- Ctss: ISO PMID:27994288 | susceptibility, ISO PMID:29976774
- Cxcl1: ISO PMID:20858153; ISO from CTD PMID:23099361
- Cxcl10: ISO PMID:17925429
- Cxcl11: ISO PMID:17925429
- Cxcl15: ISO from CTD PMID:15337792
- Cxcl2: ISO from CTD PMID:23099361
- Cxcl3: ISO from CTD PMID:23099361
- Cxcl5: severity, ISO PMID:12857718
- Cxcl9: ISO PMID:17925429; ISO PMID:19229703
- Cxcr2: severity, ISO PMID:12857718
- Cxcr3: ISO PMID:19017998 | disease progression, ISO PMID:19218194
- Cyba: susceptibility, ISO PMID:19567155; ISO PMID:20080081
- Cyp1a1: ISO from CTD PMID:19022366 | severity, ISO PMID:19507017 | susceptibility, ISO PMID:20080081
- Cyp1a2: ISO from CTD PMID:20797314 | susceptibility, ISO PMID:20080081
- Cyp27b1: susceptibility, ISO PMID:39583968
- Cyp2e1: ISO PMID:17442289
- Cyp2r1: susceptibility, ISO PMID:39583968
- Ddit3: treatment, ISO PMID:24694971
- Defb1 (defensin beta 1): ISO PMID:11829455 | susceptibility, ISO PMID:15569478
- Dsp: ISO from CTD PMID:28166215
- Edn1: ISO PMID:10445603; ISO PMID:20707291
- Eefsec (eukaryotic elongation factor, selenocysteine-tRNA-specific): ISO from CTD PMID:28166215
- Egfr: ISO PMID:16393673; ISO PMID:22732689
- Egr1 (early growth response 1): IMP PMID:20417178; ISO PMID:15469929
- Eln: ISO PMID:16081882; ISO from CTD PMID:25106431
- Ephx1: ISO from CTD PMID:9288046; ISO PMID:9288046 | susceptibility, ISO PMID:18811882
- Erbb3: ISO PMID:17908459
- F2: severity, ISO PMID:21660493
- F2rl1: ISO PMID:21245013
- Faim2: ISO PMID:29208459
- Fam13a: ISO from ClinVar; ISO from CTD PMID:20173748; ISO PMID:22027142 | susceptibility, ISO PMID:23299987; ISO PMID:25928290; ISO PMID:26310313; 1 more
- Fas: ISO PMID:29208459
- Fasl: ISO PMID:29208459
- Fkbp5: treatment, ISO PMID:31022961
- Flt1: ISO PMID:15681497
- Foxo3: ISO from CTD PMID:23099361
- Fto: disease progression, ISO PMID:27118560
- Gc: ISO from ClinVar; ISO from GAD PMID:15118671; ISO PMID:9517617 | severity, ISO PMID:24735339; ISO PMID:32546996 | susceptibility, ISO PMID:11757623; ISO PMID:15059409; ISO PMID:16637263; 5 more
- Glcci1: treatment, ISO PMID:28186150
- Grik5 (glutamate receptor, ionotropic, kainate 5 (gamma 2)): susceptibility, ISO PMID:28900078
- Grin2b: susceptibility, ISO PMID:28900078
- Gsr (glutathione reductase): ISO PMID:30641209
- Gstcd: ISO PMID:21965014; ISO PMID:37609638
- Gstm1: ISO PMID:16919984 | resistance, ISO PMID:15038404 | susceptibility, ISO PMID:19664521
- Gstp1: ISO PMID:16919984; ISO PMID:17532303 | susceptibility, ISO PMID:20467983
- Gstt1: ISO PMID:19664521 | susceptibility, ISO PMID:20402821
- Gzma: ISO PMID:20047264
- Gzmb: ISO PMID:20540777
- Hba-a1: ISO PMID:39480635
- Hbb-b1: ISO PMID:20836851; ISO PMID:39480635
- Hc: severity, ISO PMID:20500690
- Hdac2: ISO from CTD PMID:15337792; ISO PMID:22732689 | treatment, ISO PMID:24940433
- Hdac8: severity, ISO PMID:15888697
- Hhip: ISO from ClinVar | susceptibility, ISO PMID:19996190; ISO PMID:23299987; ISO PMID:25928290
- Hif1a: ISO from CTD PMID:26752192
- Hmox1: ISO from CTD; ISO from OMIM; ISO from ClinVar PMID:21088618 | severity, ISO PMID:17254481 | susceptibility, ISO PMID:17203192 | treatment, ISO PMID:20705587
- Hp: ISO PMID:21471098
- Hspa1a: ISO from ClinVar; ISO PMID:30641209
- Hspa4: ISO PMID:19350847
- Htr2a: ISO from CTD PMID:22048642 | susceptibility, ISO PMID:28900078
- Htr4: ISO PMID:21965014; ISO PMID:24286382
- Hykk: ISO from ClinVar | susceptibility, ISO PMID:23299987
- Icam1: IEP PMID:18794286; ISO PMID:20395558; ISO from CTD PMID:29329563
- Il12b: ISO PMID:19279357
- Il12rb2 (interleukin 12 receptor, beta 2): susceptibility, ISO PMID:35923356
- Il13: susceptibility, ISO PMID:15308043; ISO PMID:19796199; ISO PMID:19995275
- Il13ra1: ISO PMID:19796199
- Il16: ISO PMID:20079227
- Il17a: ISO PMID:16200865; ISO PMID:19604272; ISO PMID:21477350; 1 more | treatment, ISO PMID:38048893
- Il17f: ISO PMID:21477350; ISO PMID:25844618 | treatment, ISO PMID:38048893
- Il18: ISO PMID:19208460; ISO PMID:20026745
- Il18bp: ISO PMID:20026745
- Il1b: severity, ISO PMID:18579366 | susceptibility, ISO PMID:15766560
- Il1rl1: IEP PMID:30952808; ISO PMID:19927353
- Il1rn: ISO PMID:19291375 | susceptibility, ISO PMID:18579366
- Il27: ISO PMID:18554158
- Il33: IEP PMID:30952808
- Il5: ISO PMID:20858153
- Il5ra: ISO PMID:15286446
- Il6: ISO PMID:20819268; ISO from CTD PMID:28864214
- Il9: ISO PMID:15303135
- Ireb2: ISO PMID:19800047; ISO PMID:22914670; ISO PMID:25565795; 1 more | susceptibility, ISO PMID:19800047; ISO PMID:23299987; ISO PMID:29872291
- Jun: IEP PMID:34331613
- Kdr: ISO PMID:15681497
- Keap1: ISO PMID:30641209
- Klf5: ISO from CTD PMID:30639269
- Lcn3: ISO from CTD PMID:28381600
- Lep: ISO PMID:20021311; ISO PMID:21367591 | severity, ISO PMID:20854423
- Lepr: ISO PMID:19196818 | disease progression, ISO PMID:19196818
- Lrp1b: susceptibility, ISO PMID:28522810
- Lrrc32: ISO PMID:35780120
- Map2k4: severity, ISO PMID:20699612
- Map3k7: IEP PMID:34331613
- Mapk8: IEP PMID:34331613 | severity, ISO PMID:20699612
- Mapt: ISO PMID:29335020
- Mbl2: ISO PMID:19411612; ISO PMID:20688922
- Mcam: ISO PMID:23649916
- Mif: ISO from CTD PMID:26752192
- Mir126a: ISO PMID:36522710
- Mir210 (microRNA 210): disease progression, ISO PMID:27906445; ISO PMID:28745794
- Mir218-2: ISO from CTD PMID:28864214
- Mmp14: ISO from CTD PMID:19661247
- Mmp1a: ISO PMID:23173262
- Mmp1b: ISO from ClinVar PMID:25741868
- Mmp9: ISO from CTD PMID:19299917; ISO PMID:19411568 | severity, ISO PMID:18619044 | susceptibility, ISO PMID:20160424 | treatment, ISO PMID:25842729
- Mpo: ISO PMID:19491038 | severity, ISO PMID:10917466
- Mtcl1 (microtubule crosslinking factor 1): ISO from CTD PMID:28166215
- Muc1: ISO PMID:21474912
- Muc5ac: ISO PMID:17637221; ISO PMID:19723147 | treatment, ISO PMID:22282955
- Muc5b: ISO PMID:18776153
- Nat2: susceptibility, ISO PMID:12884528; ISO PMID:17442289
- Nfe2l2: ISO PMID:22737924; ISO PMID:30641209
- Nod1: severity, ISO PMID:28536249
- Nod2: severity, ISO PMID:21943069
- Nos1: severity, ISO PMID:12816735; ISO PMID:19797159
- Nos2: ISO PMID:12797490; ISO from CTD PMID:21843929
- Nos3: ISO from CTD PMID:21843929
- Nqo1: susceptibility, ISO PMID:19705749 | treatment, IEP PMID:28790194
- Nr3c1: ISO PMID:20450542; ISO PMID:9926163
- Ntf3: ISO PMID:15843147
- Ntrk1: ISO PMID:21429417
- Pde4d: susceptibility, ISO PMID:17016624
- Pid1 (phosphotyrosine interaction domain containing 1): ISO PMID:24737086 | susceptibility, ISO PMID:24737086
- Plau: ISO PMID:17651644 | severity, ISO PMID:20624254
- Plaur: ISO PMID:17651644
- Polr2a: ISO PMID:24926854
- Pon1: ISO PMID:16380766
- Ppargc1a: ISO PMID:20732852
- Prnp: ISO PMID:30641209
- Ptgdr2: ISO PMID:31572551
- Ptger2: ISO PMID:33545665
- Ptgs2: ISO PMID:15949313; ISO PMID:21655952; ISO PMID:33545665
- Rapgef3: ISO from CTD PMID:22363678
- Rela: IEP PMID:34331613
- Rnasel: IMP PMID:23913960
- Rora (RAR-related orphan receptor alpha): ISO PMID:24943193; ISO PMID:31572551
- Rtel1: ameliorates, ISO PMID:28360516
- Selp: severity, ISO PMID:20646456
- Serpina3n: ISO PMID:17261175; ISO from ClinVar PMID:25741868; ISO PMID:8244391 | susceptibility, ISO PMID:10849024
- Serpine1: ISO PMID:11929177; ISO PMID:17651644
- Serpine2: susceptibility, ISO PMID:16358219; ISO PMID:17446335; ISO PMID:19949669; 2 more
- Sftpa1 (surfactant associated protein A1): ISO PMID:19367700; ISO PMID:19797132 | susceptibility, ISO PMID:11589345
- Sftpb (surfactant associated protein B): ISO PMID:15817713 | severity, ISO PMID:18550614 | susceptibility, ISO PMID:11589345; ISO PMID:15315329
- Sftpc: disease progression, ISO PMID:18038590
- Sftpd: ISO PMID:18310480; ISO PMID:19797132; ISO from CTD PMID:28166215 | severity, ISO PMID:20075511 | susceptibility, ISO PMID:20448057
- Slc22a4: treatment, ISO PMID:32707498
- Slc22a5: treatment, ISO PMID:32707498
- Slc6a4 (solute carrier family 6 (neurotransmitter transporter, serotonin), member 4): susceptibility, ISO PMID:20981038
- Slpi: treatment, ISO PMID:18375249
- Smad4: treatment, ISO PMID:18375249
- Smpd3: ISO PMID:20448054
- Sod3 (superoxide dismutase 3, extracellular): ISO from CTD PMID:16399992; ISO PMID:16399992 | susceptibility, ISO PMID:16399992
- Stat4: ISO PMID:24321062
- Sting1: IEP PMID:29421524
- Tab2: IEP PMID:34331613
- Tert: ISO from ClinVar PMID:25346280
- Tgfb1: ISO from CTD PMID:16365456; ISO PMID:18269849 | susceptibility, ISO PMID:20193474
- Timp1: treatment, ISO PMID:25842729
- Tlr4: ISO PMID:19080469; ISO PMID:28536249 | susceptibility, ISO PMID:20169003
- Tmem18: disease progression, ISO PMID:27118560
- Tnf: ISO PMID:11179116; ISO PMID:12537602; ISO from CTD PMID:15337792; 3 more | disease progression, ISO PMID:20299531
- Tnfrsf1a: severity, ISO PMID:19643942
- Tnfrsf1b: severity, ISO PMID:21037022
- Tnfrsf8: ISO from CTD PMID:29984229
- Tnfsf8 (tumor necrosis factor (ligand) superfamily, member 8): ISO from CTD PMID:29984229
- Tnnt2: ISO from CTD PMID:18068611
- Tns1 (tensin 1): ISO PMID:21965014; ISO PMID:31831813
- Trp53: ISO from CTD PMID:17274270
- Trpa1: severity, ISO PMID:33567636
- Trpv4: ISO from CTD PMID:21245013
- Vegfa: ISO PMID:15681497 | treatment, ISO PMID:20705587
- Xrcc5: ISO PMID:22027142 | susceptibility, ISO PMID:20463177

Genes annotated directly: ISO from ClinVar (16):
- Vdr (vitamin D (1,25-dihydroxyvitamin D3) receptor)
- Cyp11a1 (cytochrome P450, family 11, subfamily a, polypeptide 1)
- Cyp2c65 (cytochrome P450, family 2, subfamily c, polypeptide 65)
- Bmal2 (basic helix-loop-helix ARNT like 2)
- Tollip (toll interacting protein)
- Hspa1l (heat shock protein 1-like)
- Cyp46a1 (cytochrome P450, family 46, subfamily a, polypeptide 1)
- Scgb1a1 (secretoglobin, family 1A, member 1)
- Cyp4b1 (cytochrome P450, family 4, subfamily b, polypeptide 1)
- Hspa1b (heat shock protein family A (Hsp70) member 1B)
- Mgst3 (microsomal glutathione S-transferase 3)
- Chrnb4 (cholinergic receptor, nicotinic, beta polypeptide 4)
- Cyp2j9 (cytochrome P450, family 2, subfamily j, polypeptide 9)
- Mgst1 (microsomal glutathione S-transferase 1)
- Cyp2c29 (cytochrome P450, family 2, subfamily c, polypeptide 29)
- Arnt2 (aryl hydrocarbon receptor nuclear translocator 2)

Shown not to apply (16):
- Chit1 : no association, ISO PMID:36497025
- Tgfb1 : no association, ISO PMID:19186046
- Il1b : no association, ISO PMID:17380888; ISO PMID:18364273
- Gstcd : no association, ISO PMID:24286382
- Gstp1 : no association, ISO PMID:17439673
- Adam33 : no association, ISO PMID:20156753
- Gc : no association, ISO PMID:19996341
- Hspa4 : no association, ISO PMID:22140545
- Ephx1 : no association, ISO PMID:17564249; ISO PMID:18614560; ISO PMID:20932192
- Tnf : no association, ISO PMID:15820084
- Il1rn : no association, ISO PMID:18364273
- Defb1 : no association, ISO PMID:16700921
- Adrb2 : no association, ISO PMID:19293197
- Il13 : no association, ISO PMID:15820084
- Ireb2 : no association, ISO PMID:22027142
- Cyp1a1 : no association, ISO PMID:18389617

Further genes annotated to more specific terms (36):
Alb, Arid1a, Bloc1s6, Clptm1l, Csf3, Csmd1, Cx3cl1, Cyp2a5, Ednra, Elane, Fga, Fstl1, Fut8, Gclc, Gstm3, Gstm5, Il10, Il15, Il17ra, Il21r, Ins2, Itgb6, Kl, Mmp12, Mmp2,
Mus81, Nfkbia, Npy, Pgf, Ptma, Scnn1b, Smo, Sox5, Spink5, Tacr1, Tlr2

Identifier: DOID:3083
Synonyms: Chronic Airflow Obstruction; Chronic Airflow Obstructions; Chronic Obstructive Airway Disease; Chronic Obstructive Lung Disease; COAD; COLD
Parent terms: is a obstructive lung disease
Child terms with annotated genes: Asthma-Chronic Obstructive Pulmonary Disease Overlap Syndrome (2); Chronic Bronchitis (19); pulmonary emphysema (72)
